microRNA set: FGFR1OP
Species: Homo sapiens
Database: miEAA, miRTarBase mature

microRNAs (124):
- hsa-miR-106a-5p
- hsa-miR-106b-5p
- hsa-miR-1205
- hsa-miR-1250-3p
- hsa-miR-1273h-5p
- hsa-miR-1288-3p
- hsa-miR-129-5p
- hsa-miR-130a-3p
- hsa-miR-130b-3p
- hsa-miR-130b-5p
- hsa-miR-142-5p
- hsa-miR-1468-3p
- hsa-miR-149-3p
- hsa-miR-153-5p
- hsa-miR-17-5p
- hsa-miR-192-5p
- hsa-miR-1976
- hsa-miR-19a-3p
- hsa-miR-19b-3p
- hsa-miR-203a-3p
- hsa-miR-205-3p
- hsa-miR-20a-5p
- hsa-miR-20b-5p
- hsa-miR-301a-3p
- hsa-miR-301b-3p
- hsa-miR-30b-3p
- hsa-miR-30c-1-3p
- hsa-miR-30c-2-3p
- hsa-miR-3122
- hsa-miR-3199
- hsa-miR-32-3p
- hsa-miR-340-5p
- hsa-miR-3609
- hsa-miR-365a-5p
- hsa-miR-365b-5p
- hsa-miR-3666
- hsa-miR-3667-3p
- hsa-miR-3670
- hsa-miR-3675-3p
- hsa-miR-3689a-3p
- hsa-miR-3689b-3p
- hsa-miR-3689c
- hsa-miR-377-5p
- hsa-miR-383-3p
- hsa-miR-3913-5p
- hsa-miR-3942-3p
- hsa-miR-4269
- hsa-miR-4279
- hsa-miR-4293
- hsa-miR-4295
- hsa-miR-4418
- hsa-miR-4505
- hsa-miR-450a-1-3p
- hsa-miR-451b
- hsa-miR-4537
- hsa-miR-454-3p
- hsa-miR-455-3p
- hsa-miR-4684-5p
- hsa-miR-4696
- hsa-miR-4722-3p
- hsa-miR-4728-5p
- hsa-miR-4740-3p
- hsa-miR-4796-3p
- hsa-miR-485-5p
- hsa-miR-509-3-5p
- hsa-miR-509-5p
- hsa-miR-518a-5p
- hsa-miR-519a-3p
- hsa-miR-519b-3p
- hsa-miR-519c-3p
- hsa-miR-519d-3p
- hsa-miR-526b-3p
- hsa-miR-527
- hsa-miR-548ah-5p
- hsa-miR-548aj-5p
- hsa-miR-548aw
- hsa-miR-548c-3p
- hsa-miR-548f-5p
- hsa-miR-548g-5p
- hsa-miR-548x-5p
- hsa-miR-5590-3p
- hsa-miR-5787
- hsa-miR-583
- hsa-miR-6086
- hsa-miR-627-5p
- hsa-miR-6499-3p
- hsa-miR-6502-3p
- hsa-miR-651-3p
- hsa-miR-6511b-5p
- hsa-miR-6513-5p
- hsa-miR-6516-5p
- hsa-miR-658
- hsa-miR-6715b-5p
- hsa-miR-6727-3p
- hsa-miR-6734-3p
- hsa-miR-6747-3p
- hsa-miR-6771-3p
- hsa-miR-6778-3p
- hsa-miR-6779-5p
- hsa-miR-6780a-3p
- hsa-miR-6780a-5p
- hsa-miR-6781-5p
- hsa-miR-6785-5p
- hsa-miR-6788-5p
- hsa-miR-6799-5p
- hsa-miR-6811-5p
- hsa-miR-6868-3p
- hsa-miR-6877-5p
- hsa-miR-6881-3p
- hsa-miR-6883-5p
- hsa-miR-6884-5p
- hsa-miR-7106-5p
- hsa-miR-7111-3p
- hsa-miR-7977
- hsa-miR-8052
- hsa-miR-8055
- hsa-miR-8081
- hsa-miR-8485
- hsa-miR-877-3p
- hsa-miR-887-5p
- hsa-miR-891b
- hsa-miR-924
- hsa-miR-93-5p
- hsa-miR-937-5p
